Organism: Homo sapiens
Source: miEAA, miRTarBase mature

microRNAs (2):
- hsa-miR-192-5p
- hsa-miR-215-5p

microRNA set: PPP2R3B
